Organism: Rattus norvegicus
Source: Gene Ontology annotations
Aspect: biological process
Evidence codes: IEA electronic annotation

Genes annotated directly (1):
- Myocd (myocardin): involved in, IEA

Further genes annotated to more specific terms (66):
Adamts1, Adipoq, Ager, Agt, Atp7a, Ddr2, Dock4, Dock5, Dock7, Drd4, Fat1, Fgf9, Gna12, Gna13, Gper1, Igfbp5, Iqgap1, Kcnn4, Lrp1, Map3k7, Mdm2, Mef2c, Mir125a, Mir135b, Mir137,
Mir140, Mir143, Mir146a, Mir182, Mir20a, Mir21, Mir214, Mir218-1, Mir218-2, Mir221, Mir223, Mir26a1, Mir322, Mir322-2, Mir34a, Mir448, Mir451a, Mir499a, Mir503, Mir503-2, Mir665, Mirlet7b, Myh9, Myo5a, Nfe2l2,
Nox1, Nr4a3, Nrp1, Pak1, Pcsk5, Pdgfb, Prkg1, Ptpn1, Rhoa, Smo, Ssh1, Tafa5, Tert, Tlr2, Tpm1, Xbp1

GO term: regulation of vascular associated smooth muscle cell migration
Any process that modulates the frequency, rate or extent of vascular associated smooth muscle cell migration.
Identifier: GO:1904752
Synonyms: regulation of vascular smooth muscle cell migration
Parent terms: is a regulation of smooth muscle cell migration
Regulates: regulates vascular associated smooth muscle cell migration
Child terms with annotated genes: negative regulation of vascular associated smooth muscle cell migration (30); positive regulation of vascular associated smooth muscle cell migration (40)
